nuclear speck
Arabidopsis thaliana, Gene Ontology annotations

A discrete extra-nucleolar subnuclear domain, 20-50 in number, in which splicing factors are seen to be localized by immunofluorescence microscopy.

Identifier: GO:0016607
Synonyms: nuclear speckle; nuclear speckles; splicing speckle
Parent terms: is a nuclear ribonucleoprotein granule
Aspect: cellular component
Evidence codes: EXP inferred from experiment; IBA biological aspect of ancestor; IDA direct assay; IEA electronic annotation; IPI physical interaction; ISS sequence or structural similarity

Genes annotated directly (84):
- ABS2 (AP2/B3-like transcriptional factor family protein): located in, IDA PMID:40726285
- AT1G02330 (integrator complex subunit-like protein): located in, IDA PMID:26714275; IEA
- AT1G21320 (nucleic acid/nucleotide binding protein): located in, EXP PMID:25073154; IEA
- AT1G21580 (Zinc finger C-x8-C-x5-C-x3-H type family protein): located in, IDA PMID:26828932
- AT1G55460 (DNA/RNA-binding protein Kin17, conserved region): located in, IDA PMID:24335506; IDA PMID:24713636; IEA
- AT1G60900 (U2 snRNP auxilliary factor, large subunit, splicing factor): is active in, IBA | located in, IDA PMID:28760995; IDA PMID:30790290; IDA PMID:36282917; IEA
- AT1G61620 (phosphoinositide binding protein): located in, IDA PMID:24838976; IEA
- AT1G76940 (RNA-binding (RRM/RBD/RNP motifs) family protein): located in, EXP PMID:25073154; IEA
- AT2G02570 (nucleic acid binding/RNA binding protein): is active in, IPI with ATU2AF65A, U2AF35B PMID:40744648
- AT2G29210 (splicing factor PWI domain-containing protein): located in, IDA PMID:38511255
- AT3G07590 (Small nuclear ribonucleoprotein family protein): located in, IDA PMID:26842463; ISS; IEA
- AT3G47120 (RNA recognition motif (RRM)-containing protein): located in, IDA PMID:27457991
- AT4G02840 (Small nuclear ribonucleoprotein family protein): located in, IDA PMID:26842463; IEA
- AT4G21660 (proline-rich spliceosome-associated (PSP) family protein): located in, IDA PMID:42049253
- AT4G31200 (SWAP (Suppressor-of-White-APricot)/surp RNA-binding domain-containing protein): located in, IDA PMID:36282917; IEA
- AT5G01160 (RING/U-box superfamily protein): located in, EXP PMID:28503769; IEA
- AT5G10350 (RNA-binding (RRM/RBD/RNP motifs) family protein): is active in, IBA | located in, IDA PMID:23334891; IDA PMID:26617625; IEA
- AT5G25230 (Ribosomal protein S5/Elongation factor G/III/V family protein): located in, ISS; IEA
- AT5G51300 (splicing factor-like protein): located in, IDA PMID:32123040; IEA
- AT5G65260 (RNA-binding (RRM/RBD/RNP motifs) family protein): is active in, IBA | located in, IDA PMID:23334891; IEA
- AtRZ-1b (RNA-binding (RRM/RBD/RNP motifs) family protein with retrovirus zinc finger-like domain-containing protein): located in, IDA PMID:26721863
- ATU2AF35A (U2 snRNP auxiliary factor small subunit): located in, IDA PMID:28760995; IDA PMID:36282917; IEA
- ATU2AF65A (U2 snRNP auxilliary factor, large subunit, splicing factor): is active in, IPI with AT2G02570 PMID:40744648; IBA | located in, IEA
- COL4 (zinc finger CONSTANS-like protein): located in, IDA PMID:31191575
- CPL1 (C-terminal domain phosphatase-like 1): located in, EXP PMID:24146632; IEA
- CPR5 (CPR5 protein): located in, IDA PMID:35137215
- DRT111 (D111/G-patch domain-containing protein): located in, IDA PMID:28760995; IDA PMID:32123040; IDA PMID:36282917; IEA
- EIF4A-III (eukaryotic initiation factor 4A-III): located in, IDA PMID:19435936; IEA
- EMB1691 (Methyltransferase MT-A70 family protein): located in, EXP PMID:28503769; IEA
- EMB2016 (embryo defective 2016): located in, IDA PMID:28503769; IEA
- FHL (far-red-elongated hypocotyl1-like protein): is active in, IBA | located in, IDA PMID:16861711
- FIP1[V] (FIP1[V]-like protein): is active in, IBA | located in, IDA PMID:35137215
- FIP37 (FKBP12 interacting protein 37): located in, EXP PMID:15047892; EXP PMID:28503769; IEA
- HEN2 (RNA helicase, ATP-dependent, SK12/DOB1 protein): located in, IDA PMID:26828932
- HEN4 (RNA-binding KH domain-containing protein): located in, IDA PMID:15310842; IEA
- HYL1 (dsRNA-binding domain-like superfamily protein): located in, EXP PMID:26227967; IEA
- IQD6 (IQ-domain 6): colocalizes with, IDA PMID:28115582
- LAF1 (myb domain protein 18): located in, EXP PMID:19482971; IEA
- LIS (WD-40 repeat family protein / small nuclear ribonucleoprotein Prp4p-like protein): located in, IDA PMID:18702672; IEA
- LZF1 (light-regulated zinc finger protein 1): located in, IDA PMID:18796637
- MAGO (mago nashi family protein): located in, IDA PMID:16953428; EXP PMID:19435936; IEA
- MEE5 (Ribosomal protein S5/Elongation factor G/III/V family protein): located in, IDA PMID:18702672; EXP PMID:19168457; IEA
- MTA (mRNAadenosine methylase): located in, IDA PMID:18505803
- MYB109 (myb domain protein 109): located in, IDA PMID:34489986
- MYB25 (myb domain protein 25): located in, IDA PMID:34489986
- NLA (SPX (SYG1/Pho81/XPR1) domain-containing protein): located in, EXP PMID:17355433; IEA
- OXS3 (oxidative stress 3): located in, IDA PMID:18980652; IEA
- PABN1 (polyadenylate-binding protein 1): is active in, IBA | located in, IDA PMID:23334891; IEA
- PHYA (phytochrome A): located in, EXP PMID:15707897; IEA
- PHYB (phytochrome B): located in, EXP PMID:15707897; IEA
- PIF7 (phytochrome-interacting factor7): located in, IDA PMID:18252845
- PRL1 (pleiotropic regulatory locus 1): located in, IDA PMID:35137215
- RCF3 (RNA-binding KH domain-containing protein): located in, EXP PMID:24146632; IEA
- RRC1 (RNA recognition motif (RRM)-containing protein): located in, EXP PMID:22324426; IDA PMID:36282917; IEA
- RS2Z33 (arginine/serine-rich zinc knuckle-containing protein 33): is active in, IBA | located in, IDA PMID:15133128; IDA PMID:15686520; IEA
- RS31 (RNA-binding (RRM/RBD/RNP motifs) family protein): is active in, IBA | located in, EXP PMID:14740228; IDA PMID:15133128; IDA PMID:15686520; EXP PMID:23454656; 1 more
- RS31a (RNA-binding (RRM/RBD/RNP motifs) family protein): is active in, IBA | located in, IEA
- RS40 (arginine/serine-rich splicing factor 35): is active in, IBA | located in, IDA PMID:15133128; EXP PMID:19245862; EXP PMID:24146632; EXP PMID:26227967; 1 more
- RS41 (RNA-binding (RRM/RBD/RNP motifs) family protein): is active in, IBA | located in, EXP PMID:24146632; EXP PMID:26227967; IEA
- RSZ21 (RS-containing zinc finger protein 21): is active in, IBA | located in, IDA PMID:15133128; IEA
- RSZ22 (serine/arginine-rich 22): is active in, IBA | located in, IDA PMID:15133128; IDA PMID:15686520; EXP PMID:17114353; EXP PMID:18674533; 1 more
- SC35 (serine/arginine-rich splicing factor-like protein, putative): is active in, IBA | located in, IDA PMID:15133128; IEA
- SCL28 (SC35-like splicing factor 28): is active in, IBA | located in, IDA PMID:15133128; IEA
- SCL30 (SC35-like splicing factor 30): is active in, IBA | located in, IDA PMID:15133128; IEA
- SCL30A (SC35-like splicing factor 30A): is active in, IBA | located in, IDA PMID:15133128; IEA
- SCL33 (SC35-like splicing factor 33): is active in, IBA | located in, EXP PMID:15034145; IDA PMID:15133128; IEA
- SE (C2H2 zinc-finger protein SERRATE (SE)): located in, IDA PMID:17442570; EXP PMID:26227967; IEA
- SIZ1 (DNA-binding protein with MIZ/SP-RING zinc finger, PHD-finger and SAP domain-containing protein): located in, EXP PMID:15894620; IEA
- SMU1 (transducin family protein / WD-40 repeat family protein): located in, IDA PMID:32601148
- SMU2 (RED family protein): located in, IDA PMID:32601148
- SPL7 (squamosa promoter binding protein-like 7): located in, IDA PMID:24335506; IEA
- SR30 (SERINE-ARGININE PROTEIN 30): is active in, IBA | located in, EXP PMID:15034145; EXP PMID:15133128; EXP PMID:23132568; IEA
- SR34 (RNA-binding (RRM/RBD/RNP motifs) family protein): is active in, IBA | located in, EXP PMID:15034145; IDA PMID:15133128; IDA PMID:15686520; EXP PMID:16895966; 1 more
- SR34a (SER/ARG-rich protein 34A): is active in, IBA | located in, ISS; IEA
- SR34b (RNA-binding (RRM/RBD/RNP motifs) family protein): is active in, IBA | located in, ISS; IEA
- SR45 (arginine/serine-rich 45): located in, IDA PMID:14675452; EXP PMID:16895966; EXP PMID:18414657; EXP PMID:19435936; 1 more
- TGH (SWAP (Suppressor-of-White-APricot)/surp domain-containing protein): located in, EXP PMID:16024589; IEA
- THO2 (THO2): located in, IDA PMID:25976549
- U1-70K (U1 small nuclear ribonucleoprotein-70K): located in, EXP PMID:15133128; EXP PMID:18414657; IEA
- U2A' (U2 small nuclear ribonucleoprotein A): located in, IDA PMID:28760995; IDA PMID:36282917; IEA
- U2AF35B (Zinc finger C-x8-C-x5-C-x3-H type family protein): is active in, IPI with AT2G02570 PMID:40744648 | located in, IEA
- VIN3 (Fibronectin type III domain-containing protein): located in, IDA PMID:17174094; IEA
- VRN5 (Fibronectin type III domain-containing protein): located in, IDA PMID:17174094; IEA
- Y14 (RNA-binding (RRM/RBD/RNP motifs) family protein): located in, EXP PMID:19435936; IEA

Genes annotated directly: located in, IEA (12):
AT1G03910, AT2G43370, AT3G63400, AT5G63370, AT5G63440, HUA1, PP5.2, SEF, SKIP, SPA1, SR45a, ULP1D

Genes annotated directly: is active in, IBA (9):
- AT5G47790 (SMAD/FHA domain-containing protein)
- AT5G05430 (RNA-binding protein)
- FHY1
- RS2Z32 (RNA-binding (RRM/RBD/RNP motifs) family protein with retrovirus zinc finger-like domain-containing protein)
- AT3G09160 (RNA-binding (RRM/RBD/RNP motifs) family protein)
- RSZ22a (RNA recognition motif and CCHC-type zinc finger domains containing protein)
- AT5G03480 (RNA-binding (RRM/RBD/RNP motifs) family protein)
- AT5G05720 (RNA-binding (RRM/RBD/RNP motifs) family protein)
- AT2G33435 (RNA-binding (RRM/RBD/RNP motifs) family protein)
